Organism: Mus musculus
Source: Gene Ontology annotations
Aspect: molecular function
Evidence codes: IDA direct assay

Genes annotated directly (1):
- Hm629797 (cDNA sequence HM629797): enables, IDA (has input Ctcf; has input cohesin complex; part of chromatin looping; has input Sox8; part of negative regulation of transcription by RNA polymerase II) PMID:35412350

GO term: dsDNA-RNA triple helix-forming chromatin adaptor activity
A chromatin-protein adaptor activity that bridges dsDNA and chromatin proteins to bring regions of a chromosome in proximity. The DNA:DNA:RNA triple-helical structure is formed non-Watson-Crick base-pairing.
Identifier: GO:0141180
Parent terms: is a chromatin-protein adaptor activity; is a sequence-specific double-stranded DNA binding
